Transcription factor: ZBTB8B (zinc finger and BTB domain containing 8B)
Species: Homo sapiens
Database: ChEA3 tissue library, muscle
Content: genes co-expressed with the factor in samples of this tissue

Co-expressed genes (300):
NPFFR1 KIR3DX1 CA5A FAM221A RP5-1000K24.2 LINC02898 KIF6 CYP4F8 TSLIG3C NIBAN3 SLC35E3 SLFN12L C2orf81 CFAP221 CRYBB2P1 SPN AC073065.3 ZNF713 RP11-307A17.2 HINFP SACK1F SLC27A5 PPP5D1P TSPAN10 FAM227A
ZKSCAN3 NANOG ZNF793 CCDC30 OR7D2 LRRC74B HTRA4 GYG2P1 NWD1 ACBD7 MCF2L2 RASEF KLRD1 MRPS17P1 SHC4 LRRC57 CDKL5 EYS ADGRF1 HELB GSTO2 PCDHA4 SSTR2 RP11-153I24.5 RILPL2
BORCS8 UGT1A1 PARP15 BCAS4 FAM228B DISP2 HTN3 GALR1 RP11-111M22.2 FSIP2 ZNF26 ATP9B HERC2P8 EPPIN TMEM192 OLA1P3 C4orf36 FRK ADH4 RP11-10O17.1 NOPCHAP1 PLPP2 CCDC125 GLIPR1L2 HERC2P5
ORC4 TCAF2 RP11-47I22.4 CYP3A5 POU2AF1 CYB5R5 ASB3 CCDC122 ZNF101 SPATA6L WDPCP TMEM212 KIAA1328 KIAA2012 CTCFL KYNU ZNF519 ZNF670-ZNF695 RPAP2 RP11-153M7.3 LCLAT1 GNRHR2 ODF2L INTU WHAMMP3
KPNA5 MOBP RP11-169L17.3 CHST12 FAM241A EFCAB3 SFXN2 SH2D3A ZSCAN30 CCR4 SULT1B1 SCART1 LYPD5 RP11-74M13.4 AL023806.1 ZNF347 SLC19A4P MTRFR C12orf76 ZNF716 SCLY MTO1 KCNV1 TOGARAM2 HSD17B2
NME7 ZDHHC15 C4BPB LY9 ZNF506 HTN1 CFAP69 AC008072.1 ZNF471 ITK ZNF665 DNAAF1 MIPOL1 FRRS1L XRCC2 ZNF382 IDO2 SLC14A2 INO80C HLA-DQA1 CFAP54 ZNF493 CAPS ADAMTSL3 RDH16
HCAR1 STK33 ASTN2 RP11-455G16.1 XKR9 PDE6A SLC6A20 FTO RP11-586D19.1 RP11-402K9.1 MAB21L3 UNC80 IKZF3 SLC22A25 CEP43 CFAP97D1 BLOC1S6 DNAH7 PLEKHD1 MARVELD3 GOLGA6L22 SFT2D2 TEX9 TBC1D8B SLC9A4
SPP2 ANKRD36BP2 HYKK IYD POTEC RP11-749H20.3 RP11-536C10.3 WTIP PLA2G4D RAD51D NOS2P3 SAG SLC26A8 MYT1L OPHN1 ZC3H11D TPH2 ZNF788P CLN5 MORC4 SPINK9 RP11-44F14.1 SCIN MGAT4C TMEM45A
GLB1L3 SLC4A8 METTL21A DDX25 ZNF200 ATXN3 CD226 ZNF429 ALG11 CYSLTR1 TCTN1 C15orf40 CATSPERG C12orf60 AP002962.1 SPEF2 FOXL2NB ABHD12B LDHAL6CP DPY19L2P2 ZNF562 EFCAB6 ARHGAP15 SRD5A1 SPIRE2
CYB5R4 SIGLEC10 FGF13 GFI1B CHRNA7 MEIOC MTCO1P25 ACSM2A CCDC169 WHAMMP2 KCTD19 SEC14L6 NANOGP1 ANXA13 PEX26 RP11-308D16.2 SLCO1A2 CSMD3 NCMAP CTC-281F24.3 IARS2P1 RP11-809N15.3 RP11-124L9.2 DCDC1 ZNF445
NXNL2 MORN3 ZNF675 HHLA1 RP11-15G8.1 PAAF1 OR7E94P SIGLEC8 PPIAL4G IQCF3 WDR31 RP11-286N22.8 TCF23 GRAMD4P3 CCDC144A RP1-76C18.1 GFOD2 IGFL4 TMEM236 CYP27C1 AC008132.13 PGBD2 CLN3 ZNF891 REDIC1
FAM47E SPC25 PRDM7 HRG MMS22L SLC37A2 PATE4 SLC28A2 LRRK1 CDC20B ERVW-1 FCRL5 RPS6KA5 L2HGDH MACROD2 KLRK1 RNFT2 C8orf34 CFAP92 ZC3H12D PGM5P2 FUT9 EFHC1 YWHAQP5 SULT1C5P
